GO term: polyprenyl diphosphate synthase complex
Species: Schizosaccharomyces pombe
Database: Gene Ontology annotations
Description: A complex that possesses polyprenyl diphosphate synthase activity involved in the synthesis of the isoprenoid chain of ubiquinone whose length varies between organisms.
Identifier: GO:0032476
Parent terms: is a transferase complex
Child terms with annotated genes: heterotetrameric polyprenyl diphosphate synthase complex (2); dehydrodolichyl diphosphate synthase complex (2)
Aspect: cellular component
Evidence codes: IBA biological aspect of ancestor

Genes annotated directly (2):
- dps1 (decaprenyl diphosphate synthase subunit Dps1): part of, IBA
- dlp1 (decaprenyl diphosphate synthase subunit 2 Dlp1): part of, IBA

Further genes annotated to more specific terms (2):
rer2 nus1
